Gene set: Antenatal Bartter syndrome ORPHA:93604
Species: Homo sapiens
Database: Enrichr library Orphanet Augmented 2021
Set type: genes associated with a disease
Resource: http://www.orphadata.org/

Genes (103):
LOXHD1, SLC22A12, SNRPN, TSC22D3, MAGED2, TSHZ3, SLC22A8, AMPH, CELF2, CLDN10, SATB1, SH3BGRL, C9orf72, SLC8A1, EIF4E3, ARMH4, EFHC2, PLXDC2, PTPRO, FXYD6, FRY, NCOA1, MAN1C1, CALCOCO1, RCBTB2,
NHSL2, PLCL1, EVL, C10orf105, TM6SF1, TMEM252, IRAG1, ARMCX2, APH1B, SLC12A1, GLIPR2, ANKRD6, LMBRD1, EPCIP, ST6GALNAC3, ALPL, SERPING1, KL, TMEM174, ITM2B, SLC9A9, RTN1, KCNJ1, ZSCAN18, DNAAF11,
GSTM2, RTL5, UMOD, EPB41L3, FCGRT, F13A1, ZMAT1, RNF175, SYT11, RASSF2, APBB1, ADA2, AFF2, ZNF135, ZNF763, BEND5, AP000322, ARHGEF6, HRH2, TSPYL3, SYNE1, LRRK2, PELI2, SH2D3C, ADHFE1,
LRRC4, RNF130, PNMA3, SLA, GLT1D1, CUBN, SNN, YPEL5, MAF, CPQ, ARMCX4, MAGEH1, LYRM9, CTXN2, NPHS2, EPHB1, BEX4, GPR27, PBXIP1, PRMT2, ASAH1, CYRIA, CX3CR1, TUBA1A, FBXL5,
TSPAN2, SLC22A6, GNG2
